Organism: Mus musculus
Source: Alliance of Genome Resources disease annotations
Evidence codes: IEA electronic annotation

Associated genes (1):
- Atpaf2 (ATP synthase mitochondrial F1 complex assembly factor 2): implicated via orthology, IEA based on ATP12 (Sce), ATPAF2 (Hsa)

Disease: mitochondrial complex V (ATP synthase) deficiency nuclear type 1
A mitochondrial complex V (ATP synthase) deficiency that has material basis in mutation in the ATPAF2 gene on chromosome 17p11.
Identifier: DOID:0050768
Synonyms: ATPAF2-related condition; MC5DN1; mitochondrial complex V (ATP synthase) deficiency, ATPAF2 type
Parent terms: is a mitochondrial complex V (ATP synthase) deficiency
